Gene set: PMC9473489-CTM2-12-e990-s010.xlsx-five UP DEGs list-Unnamed 12
Species: Homo sapiens
Database: Enrichr library Rummagene signatures
Study: PMC9473489
Set type: gene sets mined from supplementary tables of open-access papers
Resource: https://rummagene.com/

Labelled up (38):
- AKNA (AT-hook transcription factor)
- ANKRD1 (ankyrin repeat domain 1)
- BCL9 (BCL9 transcription coactivator)
- BICD1 (BICD cargo adaptor 1)
- CBLB (Cbl proto-oncogene B)
- CDK6 (cyclin dependent kinase 6)
- CLU (clusterin)
- COL4A2 (collagen type IV alpha 2 chain)
- CSRNP3 (cysteine and serine rich nuclear protein 3)
- DDX17 (DEAD-box helicase 17)
- DENND1C (DENN domain containing 1C)
- DHCR24 (24-dehydrocholesterol reductase)
- EGLN3 (egl-9 family hypoxia inducible factor 3)
- GIPC1 (GIPC PDZ domain containing family member 1)
- GTF2I (general transcription factor IIi)
- HEG1 (heart development protein with EGF like domains 1)
- HMGA2 (high mobility group AT-hook 2)
- IGFBP7 (insulin like growth factor binding protein 7)
- INHBA (inhibin subunit beta A)
- LBH (LBH regulator of Wnt signaling pathway)
- LGALS9 (galectin 9)
- LGALS9B (galectin 9B)
- LGALS9C (galectin 9C)
- MTHFD2 (methylenetetrahydrofolate dehydrogenase (NADP+ dependent) 2, methenyltetrahydrofolate cyclohydrolase)
- PDLIM5 (PDZ and LIM domain 5)
- PIP4P2 (phosphatidylinositol-4,5-bisphosphate 4-phosphatase 2)
- PLCD3 (phospholipase C delta 3)
- RALGAPA2 (Ral GTPase activating protein catalytic subunit alpha 2)
- RHPN2 (rhophilin Rho GTPase binding protein 2)
- RHPN2P1 (rhophilin Rho GTPase binding protein 2 pseudogene 1)
- SCARB1 (scavenger receptor class B member 1)
- SLC4A5 (solute carrier family 4 member 5)
- SNAPC3 (small nuclear RNA activating complex polypeptide 3)
- TNC (tenascin C)
- TNFRSF1A (TNF receptor superfamily member 1A)
- TPST2 (tyrosylprotein sulfotransferase 2)
- VAT1 (vesicle amine transport 1)
- ZFP36L1 (ZFP36 like 1 zinc finger CCCH-type)
